Organism: Mus musculus
Source: TransmiR v3, literature

Activated microRNAs (3):
- mmu-mir-23a: Hepa1-6, ChIP, Luciferase reporter assay; PMID 29743543
- mmu-mir-302a: PMID 25215426
- mmu-mir-690: PMID 26877865

Repressed microRNAs (2):
- mmu-mir-3065: bone marrow stromal cells, ChIP; PMID 31281513
- mmu-mir-338: bone marrow stromal cells, ChIP; PMID 31281513

Transcription factor: Runx2 (runt related transcription factor 2)
